Selective mutism
Homo sapiens, Human Phenotype Ontology gene annotations

Voluntary failure to use spoken language (at whatever level attained) in selective social contexts over a period of time.

Identifier: HP:5200001
Parent terms: is a Mutism

Genes with this phenotype in their diseases (2):
- AXIN1 (axin 1): craniometadiaphyseal osteosclerosis with hip dysplasia (OMIM:620558, 2/7)
- LRRC7 (leucine rich repeat containing 7): autosomal dominant intellectual developmental disorder 77 (OMIM:621415, 1/1)
